Organism: Mus musculus
Source: Enrichr library MGI Mammalian Phenotype Level 4 2024
Set type: genes associated with a phenotype
Resource: http://www.informatics.jax.org/

Genes (165):
Abcg5, Abcg8, Abi3bp, Acbd5, Ahcyl1, Alkbh8, Ampd1, Apbb1ip, Arhgap10, Arhgef3, Arnt, Arpc1b, Baz1a, Bcorl1, Bin2, Birc7, C1galt1, C2cd4a, C2cd4b, Camkmt, Capza1, Capza2, Cavin3, Cct3, Cd300a,
Chrac1, Cisd1, Cnga2, Coasy, Cog6, Crppa, Ctso, Ctsz, Cxcl17, Cyba, DEFB103A, Dynlrb2, Edc3, Edem1, Ehmt1, Eif2a, Elovl5, Emcn, Faah, Fbn1, Fbxl19, Fbxl20, Fer, Foxp3, Gata1,
Gemin5, Golph3, Gp1bb, Gp9, Gpr17, Gpsm2, Grin2b, Grm7, Grn, Gtf2e2, Hbs1l, Herc1, Hipk3, Hnrnph1, Hs3st3a1, Irgm1, Jak2, Kdm1a, Kit, Klf7, Larp4b, Lepr, Limd1, Lpin2, Ly6g6d,
Lyn, Man2a1, Mettl23, Mfsd1, Mgll, Mir142, Mllt6, Mpl, Mpz, Msi2, Mtmr1, Mtmr2, Ncf2, Nfe2l2, Nhp2, Nsg1, Nudt19, Oprl1, Id3, Parp12, Pbrm1, Pdcd6ip, Pde10a, Pdlim1, Pdlim7,
Pdzd8, Pes1, Phf20l1, Pik3c2a, Pla2g2f, Pld1, Plpp6, Polb, Polr3a, Ppia, Ppp2r3c, Prkab1, Ptp4a2, Ptprs, Pum2, Rab23, Rasa3, Rasgrp4, Rhpn1, Rit1, Rnaseh2a, Rnf114, Rnf168, Rtn4, Runx1,
Sdc1, Sgms1, Shmt1, Sik3, Slc24a3, Slc29a3, Snca, Snx14, Ssc5d, St3gal4, Stard10, Stim1, STRA6LP, Strbp, Sytl1, Tagln2, Tceal9, Tcf7l2, Thpo, THUMPD3-AS1, Tnip1, Tnks, Tpo, Trappc10, Trappc2l,
Trappc9, Tuba4a, Ube2d1, Uchl1, Usp15, Usp32, Vwf, Wac, Wdr1, Xrcc5, Zcchc17, Zdhhc5, Zfp637, Zfpm1, Zscan10

Gene list: Increased Mean Platelet Volume MP:0002599
